Organism: Homo sapiens
Source: DrugCentral

Targets (16):
- ADRA1D (adrenoceptor alpha 1D): pKi 8.369; gpcr
- ADRA2A (adrenoceptor alpha 2A): pKi 8.526; gpcr
- ADRA2B (adrenoceptor alpha 2B): pKi 7.921; gpcr
- ADRA2C (adrenoceptor alpha 2C): pKi 8.261; gpcr
- ADRB3 (adrenoceptor beta 3): pKi 5.728; gpcr
- CYP2C9 (cytochrome P450 family 2 subfamily C member 9): pIC50 5.222; enzyme
- CYP3A4 (cytochrome P450 family 3 subfamily A member 4): pIC50 6.222; enzyme
- DRD1 (dopamine receptor D1): pKi 6.695; gpcr
- DRD2 (dopamine receptor D2): pKi 9.187; gpcr
- DRD3 (dopamine receptor D3): pKi 9.699; gpcr
- HTR1A (5-hydroxytryptamine receptor 1A): pKi 8.824; gpcr
- HTR2A (5-hydroxytryptamine receptor 2A): pKi 7.854; gpcr
- HTR2B (5-hydroxytryptamine receptor 2B): pKi 8.085; gpcr
- HTR2C (5-hydroxytryptamine receptor 2C): pKi 7.114; gpcr
- HTR6 (5-hydroxytryptamine receptor 6): pKi 8.121; gpcr
- OPRM1 (opioid receptor mu 1): pKi 6.007; gpcr

Compound: alpha-Ergocryptine
